# Levodopa

Organism: Homo sapiens
Source: Harmonizome dataset CTD Gene-Chemical Interactions
Set type: chemical
Association: gene-chemical associations by manual literature curation
Measurement: association by literature curation

Genes (49):
ADORA2A, ADRB2, AKT1, AVP, BAX, BCL2, CALB2, CASP12, CASP3, CDK5, COMT, CYP1A1, CYP1A2, DBH, DDC, DLG1, DLG4, DRD1, DRD3, EPO, FOS, FOSB, GABRA1, GAST, GH1,
GPX1, GRIA1, GRIN1, GRIN2B, GSK3B, HSF1, MAP3K5, MAPK1, MAPK3, MTOR, PDYN, POMC, PPP1R1B, PRL, RASGRP1, RPS6KA5, SLC11A2, SLC6A3, SLC6A4, SOD1, TH, TRH, TSHB, TYR

Link: http://ctdbase.org/detail.go?type=chem&acc=D007980
